semaphorin receptor activity
Canis lupus familiaris, Gene Ontology annotations

Combining with a semaphorin, and transmitting the signal from one side of the membrane to the other to initiate a change in cell activity.

Identifier: GO:0017154
Parent terms: is a transmembrane signaling receptor activity
Aspect: molecular function
Evidence codes: IBA biological aspect of ancestor; IEA electronic annotation

Genes annotated directly (1):
- PLXNA1 (plexin A1): contributes to, IEA | enables, IEA; IBA

Genes annotated directly: enables, IEA (5):
- MET (MET proto-oncogene, receptor tyrosine kinase)
- NRP1 (neuropilin 1)
- PLXNB2 (plexin B2)
- PLXNB3 (plexin B3)
- PLXNA3 (plexin A3)

Genes annotated directly: enables, IEA; IBA (5):
PLXNB1, PLXNC1, PLXNA4, NRP2, PLXND1
